# CNP

Organism: Homo sapiens
Source: miEAA, NPInter mature

microRNAs (38):
hsa-miR-10b-3p, hsa-miR-1291, hsa-miR-1306-3p, hsa-miR-133a-3p, hsa-miR-133b, hsa-miR-141-3p, hsa-miR-149-3p, hsa-miR-16-1-3p, hsa-miR-1912-3p, hsa-miR-200a-3p, hsa-miR-200c-3p, hsa-miR-205-3p, hsa-miR-22-3p, hsa-miR-223-3p, hsa-miR-2276-3p, hsa-miR-301a-3p, hsa-miR-301b-3p, hsa-miR-302c-3p, hsa-miR-3064-3p, hsa-miR-3147, hsa-miR-3159, hsa-miR-330-3p, hsa-miR-345-5p, hsa-miR-374a-3p, hsa-miR-377-3p,
hsa-miR-4261, hsa-miR-483-3p, hsa-miR-520d-3p, hsa-miR-524-3p, hsa-miR-550a-3p, hsa-miR-579-3p, hsa-miR-593-3p, hsa-miR-600, hsa-miR-615-3p, hsa-miR-668-3p, hsa-miR-874-3p, hsa-miR-9-5p, hsa-miR-92a-1-5p
